b-cell lymphoma
Homo sapiens, Harmonizome dataset GWASdb SNP-Phenotype Associations

A non-Hodgkin lymphoma that has_material_basis_in B cells. (Human Disease Ontology, DOID_707)

Link: http://jjwanglab.org/gwasdb/gwasdb2/gwasdb2/go_trait/HP:0012191
Set type: phenotype
Association: gene-phenotype associations by manual GWAS curation
Measurement: genetic association by data aggregation from genome-wide association and other genetic association studies

Genes (16):
- CDC42BPB (CDC42 binding protein kinase beta)
- POLR1D (RNA polymerase I and III subunit D)
- RAD1 (RAD1 checkpoint DNA exonuclease)
- BAIAP2 (BAR/IMD domain containing adaptor protein 2)
- FRY (FRY microtubule binding protein)
- JMJD4 (jumonji domain containing 4)
- GNA14 (G protein subunit alpha 14)
- KSR2 (kinase suppressor of ras 2)
- THSD4 (thrombospondin type 1 domain containing 4)
- MAGI2 (membrane associated guanylate kinase, WW and PDZ domain containing 2)
- OSBPL8 (oxysterol binding protein like 8)
- TMEM132D (transmembrane protein 132D)
- CDH13 (cadherin 13)
- SLC22A1 (solute carrier family 22 member 1)
- RFX2 (regulatory factor X2)
- POP4 (POP4 ribonuclease P/MRP subunit)
